Organism: Homo sapiens
Source: DisGeNET, all sources
Class: Neoplastic Process

Score below 0.1, mostly text-mined (19):
ERBB2, L1CAM, TP53, AMH, CCND1, BCL2, BRCA1, HOXA11, KCNJ4, KRT19, MNT, S100A4, TOP1, HIRA, HAND2, RASSF1, RIOX1, RIOX2, RICTOR

Disease: stage, endometrial carcinoma
UMLS: C0280255
